Phenotype: FYPO:0010068
Species: Schizosaccharomyces pombe
Database: PomBase single-locus phenotype annotations
Identifier: FYPO:0010068

Genes whose perturbation gives this phenotype (7):
- clr4 (histone lysine H3-K9 methyltransferase (Suv39) Clr4): clr4-W31G (amino_acid_mutation, Not assayed or wild type, Chromatin immunoprecipitation experiment) PMID:41786738; clr4delta (deletion, Chromatin immunoprecipitation experiment) PMID:41786738; clr4-3FA (amino_acid_mutation, Not assayed or wild type, Chromatin immunoprecipitation experiment) PMID:41786738; 1 more
- hht1 (histone H3 h3.1): hht1-K14R (amino_acid_mutation, Not assayed or wild type, Chromatin immunoprecipitation experiment) PMID:41786738
- clr3 (class 2 histone deacetylase Clr3): clr3delta (deletion, Chromatin immunoprecipitation experiment) PMID:41786738
- raf2 (CLRC ubiquitin ligase complex subunit Raf2): raf2delta (deletion, Chromatin immunoprecipitation experiment) PMID:41786738
- hht3 (histone H3 h3.3): hht3-K9R (amino_acid_mutation, Not assayed or wild type, Chromatin immunoprecipitation experiment) PMID:41786738
- rik1 (CLRC ubiquitin ligase complex WD repeat protein Rik1): rik1delta (deletion, Chromatin immunoprecipitation experiment) PMID:41786738
- raf1 (CLRC ubiquitin ligase complex WD repeat subunit Raf1/Dos1): raf1delta (deletion, Chromatin immunoprecipitation experiment) PMID:41786738
